Organism: Homo sapiens
Source: ChEA3 tissue library, innate immunity
Content: genes co-expressed with the factor in samples of this tissue

Co-expressed genes (300):
OR11H13P, RPS26P56, RPS6P7, RNF43, RPL36AP13, RP11-432M8.18, RP11-834C11.7, RP11-677M14.6, MROH2B, OR11H12, RP11-1060J15.3, XBP1P1, RP11-142L1.3, HMGB1P7, OR2AO1P, EEF1DP6, SHLD2P2, FAM90A18, FAM90A19, FAM90A16, FAM90A9, CCDC187, PCGF7P, CTD-2643K12.1, SRMP2,
NMD3P1, HMGB1P16, CH17-60O17.7, RP11-1084A12.1, RP11-236P24.1, DBIL5P2, RP5-1009N12.1, RPS3AP41, TULP1, RP11-151H2.3, DAO, RP11-480N24.4, RPL32P26, RP11-383F6.1, IGKV1-9, RP11-50E11.2, MBD3L3, UCP3, ANKFN1, RPS6P16, TEX12, RP11-73E6.2, OTP, RP11-347J14.4, AC003006.7,
RPS11P6, MTND5P5, RP11-767N6.2, FTLP15, OBSCN-AS1, ZSCAN21, RP11-175P19.2, RP11-766H1.1, ST13P5, OR2A7, RP11-472B18.1, TEX11, MYO18B, CTD-2542C24.2, TRAV29DV5, RP11-95J11.1, ZNF460, KCNJ12, ZRSR2P1, XRCC6P2, TREML2, LYG2, DND1P1, CEP164P1, DPPA3,
POU6F2, PIGFP2, HERPUD2, PPP1R14D, AGAP10P, SLC23A3, NME9, ANAPC4, ESAM, FAM50B, PRORSD1P, MBLAC1, DPH7, ZNF559, RP13-585F24.1, SYPL2, MATN1, GFRAL, TSACC, ZNF780B, IGSF1, USP29, CFAP65, PABPC1P11, OR11A1,
RPSAP18, CTRL, SYCE2, EIF3EP2, STRIP1, H3C6, SPPL2B, FAM238B, ZNF587B, RP11-64D22.1, RPSAP49, EHMT1, SOSTDC1, LGSN, EMBP1, FAM90A24, RP11-209M4.1, THAP12P9, ART3, TOP3A, ADPRH, C8orf74, RP11-464D20.2, WFDC3, OSBPL7,
RP11-364B6.2, UNC45B, HMGB1P8, IGHV3-30, RP5-961K14.2, PDILT, FAM74A4, PRICKLE3, BANK1, PRR23C, CKLF-CMTM1, SMIM22, SLC35A4, AC007969.5, RP11-253E3.1, SMIM31, SACK1C, ZPBP2, RGR, PYHIN1, SNTN, FFAR1, KLF2P4, GDPD4, DRC5,
NOXO1, BBS4, RP3-340H11.2, CTD-2179L22.1, RPL17P33, DMBX1, BMS1P17, CES3, FAM9C, RP11-346I3.2, ZNF221, C1orf167, ZNF594, TYW1, PROX2, GPX2, EPS15P1, WDR72, RGSL1, CTD-2568A17.1, DFFB, RP11-111H13.1, IL20RB, PCDH9, RAX2,
ZNF776, RHBDD1, RP11-308D16.2, ART4, TBX4, RPS12P20, TARM1, SLC28A2, DDX19B, GDF5, AGK, RBM41, STK3, PKD2L2, CPN2, TM4SF20, PCDHGA5, VN1R2, ATP6V1G1P7, ANXA13, PARN, ZNF101, AL049794.1, SLC6A14, TPTE2P2,
PRSS40A, RP11-1016B18.1, PANO1, ADIPOQ, TPRXL, RP11-564A8.4, CYP17A1, CARM1LP, CABP1, CALHM5, RP11-77H9.1, FBXW12, MOV10L1, ALG12, ARHGAP42P4, WFDC11, ITPR3, ZNF263, RP11-10L12.2, GVQW1, ITFG2, C20orf144, GPR63, LDHAL6CP, XX-CR54.1,
TMEM213, ADAMTS7P4, RP11-69L16.5, BUB3, COL20A1, SPMIP5, KCNH6, CNBD2, GLRXP3, NPAP1P2, SLC52A3, MAU2, CEACAM22P, SPDYE2B, CLK4, IL33R, VWC2, UGT2A1, TADA2A, BCL2L15, CDC20B, GTPBP8, DNAAF10, HSD17B7P2, NOS2P3,
MTRNR2L2, RP1-76C18.1, RP3-499B10.3, ZNF717, RP11-29H23.5, PDE7B, NR1I3, RP11-333E13.4, SDHAF3, ANKAR, FUT2BP, DIO2, RP11-694O4.1, AF011889.5, GDNF, CLEC3A, FBXL9P, FASTKD5, FCRL5, CDH15, MALL, ARGFXP2, DPH2, MTHFSD, UFL1,
BTN3A2, BCO2, KCNJ14, IYD, RP11-586D19.1, SLC19A4P, CH17-60O17.11, IGHVII-44-2D, PRND, LRRC37A7P, RP11-153I24.5, FAM153B, RASSF9, SLC22A25, ZNF552, SBSPON, ST8SIA5, BSND, CIAO3, CTD-3035D6.1, SLC36A2, APOBEC3F, PRKXP1, UGT8, TCAM1P

Transcription factor: NFX1 (nuclear transcription factor, X-box binding 1)
